Androctonus crassicauda: curated Gene Ontology annotations
Source: UniProt-GOA
Evidence codes: EXP inferred from experiment; IDA direct assay; ISS sequence or structural similarity

extracellular region (cellular component, GO:0005576)
- A0A0A1I6E7 (Antimicrobial peptide AcrAP1): located in, EXP PMID:25332684
- P0C2A0 (Toxin Acra2): located in, EXP PMID:16762386
- A0A0A1I6N9 (Antimicrobial peptide AcrAP2): located in, EXP PMID:25332684
- C0HLG5 (Alpha-mammal toxin AnCra1): located in, IDA
- M1JBC0 (Sodium channel alpha-toxin Acra4): located in, EXP PMID:23395751
- D5HR51 (Alpha-toxin Ac2): located in, ISS
- P0C292 (Toxin Acra1): located in, EXP PMID:16762386
- P0C2A1 (Toxin a): located in, EXP PMID:16762386
- P0C293 (Toxin Acra I-2): located in, EXP PMID:16762386
- D5HR52 (Alpha-toxin Ac3): located in, ISS
- E7BLC7 (Toxin Acra3): located in, EXP PMID:22819772

sodium channel inhibitor activity (molecular function, GO:0019871)
- C0HLG5: enables, IDA PMID:34379289

toxin activity (molecular function, GO:0090729)
- C0HLG5: enables, IDA
